Organism: Homo sapiens
Source: Harmonizome dataset DISEASES Text-mining Gene-Disease Association Evidence Scores
Set type: disease
Association: gene-disease associations from automated text-mining of biomedical literature
Measurement: association by text-mining

Genes (11):
- LY96 (lymphocyte antigen 96)
- HES5 (hes family bHLH transcription factor 5)
- PROX1 (prospero homeobox 1)
- ABCC8 (ATP binding cassette subfamily C member 8)
- CP (ceruloplasmin)
- FLT1 (fms related receptor tyrosine kinase 1)
- ELANE (elastase, neutrophil expressed)
- HBA1 (hemoglobin subunit alpha 1)
- HBA2 (hemoglobin subunit alpha 2)
- VEGFA (vascular endothelial growth factor A)
- HRAS (HRas proto-oncogene, GTPase)

Gene list: interstitial emphysema
